Organism: Saccharomyces cerevisiae S288C
Source: Alliance of Genome Resources disease annotations
Evidence codes: IEA electronic annotation; IMP mutant phenotype; ISS sequence or structural similarity

Associated genes (35):
- ECO1 (Eco1p): implicated via orthology, IEA based on ESCO2 (Hsa)
- PRE7 (proteasome core particle subunit beta 6): implicated via orthology, IEA based on PSMB1 (Hsa)
- CSL4 (exosome non-catalytic core subunit CSL4): implicated, ISS based on EXOSC1 (Hsa) PMID:37024942
- TRM10 (tRNA (guanine(9)-N(1))-methyltransferase): implicated, ISS based on TRMT10A (Hsa) PMID:37949221 | implicated via orthology, IEA based on TRMT10A (Hsa)
- MAD2 (spindle checkpoint protein MAD2): implicated via orthology, IEA based on mad2 (Dme)
- TUB1 (alpha-tubulin TUB1): implicated via orthology, IEA based on TUBA1A (Hsa)
- DNA2 (bifunctional ATP-dependent DNA helicase/ssDNA endodeoxyribonuclease DNA2): implicated, ISS based on DNA2 (Hsa) PMID:31045292
- DOA1 (Doa1p): implicated via orthology, IEA based on PLAA (Hsa)
- RAD50 (MRX complex DNA-binding subunit): implicated via orthology, IEA based on RAD50 (Hsa)
- HYP2 (translation elongation factor eIF-5A): implicated via orthology, IEA based on EIF5A (Hsa)
- SEC26 (coatomer subunit beta): implicated via orthology, IEA based on COPB1 (Hsa)
- CRS1 (cysteine--tRNA ligase): implicated via orthology, IEA based on CARS1 (Hsa) | implicated, ISS based on CARS1 (Hsa) PMID:30824121; ISS based on CARS1 (Hsa) PMID:39963003
- CDC8 (bifunctional thymidylate/uridylate kinase): implicated via orthology, IEA based on DTYMK (Hsa)
- WRS1 (tryptophan--tRNA ligase WRS1): implicated via orthology, IEA based on WARS1 (Hsa)
- MAD1 (coiled-coil domain-containing protein MAD1): implicated via orthology, IEA based on Mad1 (Dme)
- SEC27 (coatomer subunit beta'): implicated via orthology, IEA based on Copb2 (Mmu)
- LIA1 (deoxyhypusine monooxygenase): implicated via orthology, IEA based on DOHH (Hsa)
- TUB2 (beta-tubulin): implicated via orthology, IEA based on Tubb5 (Mmu)
- NCS2 (Ncs2p): implicated via orthology, IEA based on CTU2 (Hsa)
- BNI1 (formin BNI1): implicated via orthology, IEA based on dia (Dme)
- ALA1 (alanine--tRNA ligase): implicated, IMP PMID:34500470; ISS based on AARS1 (Hsa), AARS2 (Hsa) PMID:34500470
- PPX1 (exopolyphosphatase): implicated via orthology, IEA based on PRUNE1 (Hsa)
- ASN1 (asparagine synthase (glutamine-hydrolyzing) 1): implicated via orthology, IEA based on ASNS (Hsa)
- ECM16 (ATP-dependent RNA helicase ECM16): implicated, IMP PMID:31188444; ISS based on DHX37 (Hsa) PMID:31188444
- ERG25 (methylsterol monooxygenase): implicated via orthology, IEA based on MSMO1 (Hsa)
- PUS7 (pseudouridine synthase PUS7): implicated, ISS based on PUS7 (Hsa) PMID:30778726
- ANB1 (translation elongation factor eIF-5A): implicated via orthology, IEA based on EIF5A (Hsa)
- CKI1 (bifunctional choline kinase/ethanolamine kinase CKI1): implicated, ISS based on CHKA (Hsa) PMID:35202461
- TTI1 (Tti1p): implicated via orthology, IEA based on TTI1 (Hsa)
- TPC1 (thiamine transporter TPC1): implicated via orthology, IEA based on SLC25A19 (Hsa)
- TUB3 (alpha-tubulin TUB3): implicated via orthology, IEA based on TUBA1A (Hsa)
- SNU114 (U5 snRNP GTPase SNU114): implicated via orthology, IEA based on EFTUD2 (Hsa)
- ASN2 (asparagine synthase (glutamine-hydrolyzing) 2): implicated via orthology, IEA based on ASNS (Hsa)
- DED81 (asparagine--tRNA ligase DED81): implicated via orthology, IEA based on NARS1 (Hsa)
- BPH1 (Bph1p): implicated via orthology, IEA based on WDFY3 (Hsa)

Further genes annotated to more specific terms (43):
ABF2, BRN1, BUB1, BUD32, CAK1, CGI121, CIN8, ERG26, GCD11, GYP8, HRR25, HUL5, KAE1, KIP1, KIP2, MAD3, MEC1, MMS21, NHP6A, NHX1, NUP133, NUP84, PCC1, PCH2, RIM20,
RPL10, RRP7, SER1, SER3, SER33, SES1, SGS1, SMC5, SPC97, SRB4, SUA5, TFC4, TPP1, TRM82, VPS13, YCS4, YIP1, YOS1

Disease: microcephaly
A congenital nervous system abnormality that is characterized by a significantly smaller than normal head in infants.
Identifier: DOID:10907
Synonyms: Congenital microcephaly; Microcephalies; microcephalus; microencephaly; Severe Congenital Microcephalies; Severe Congenital Microcephaly
Parent terms: is a congenital nervous system abnormality; is a Malformations of Cortical Development, Group I; is a Craniofacial Abnormalities
Child terms with annotated genes: PHGDH deficiency (2); PSAT deficiency (1); Warburg micro syndrome (1); microcephaly with or without chorioretinopathy, lymphedema, or mental retardation (2); MEHMO syndrome (1); syndromic X-linked intellectual disability Najm type (2); Christianson syndrome (1); Seckel syndrome 1 (1); primary microcephaly (9); neurodevelopmental disorder with microcephaly, ataxia, and seizures (1); neurodevelopmental disorder with dysmorphic facies, brain anomalies, and seizures (1); microcephaly, epilepsy, and diabetes syndrome (2); Neu-Laxova syndrome 1 (2); mandibulofacial dysostosis, Guion-Almeida type (1); microcephaly, seizures, and developmental delay (1); mosaic variegated aneuploidy syndrome (4); Galloway-Mowat syndrome (8); microcephaly, growth deficiency, seizures, and brain malformations (1); intellectual developmental disorder with abnormal behavior, microcephaly, and short stature (1); complex cortical dysplasia with other brain malformations 15 (1); infantile cerebral and cerebellar atrophy with postnatal progressive microcephaly (1); Kaufman oculocerebrofacial syndrome (1); Cohen syndrome (1); syndromic microphthalmia 13 (2); CK syndrome (1); lissencephaly 3 (2); Microcephaly, Growth Restriction, and Increased Sister Chromatid Exchange (3)
